Gene list: GOBP_VASOCONSTRICTION
Species: Homo sapiens
Database: MSigDB 2026.2.Hs, GO biological process
Description: vasoconstriction
Exact source: GO:0042310

Members (74):
- ABL1 (ABL proto-oncogene 1, non-receptor tyrosine kinase)
- ACE (angiotensin I converting enzyme)
- ACE2 (angiotensin converting enzyme 2)
- ADM (adrenomedullin)
- ADRA1A (adrenoceptor alpha 1A)
- ADRA1B (adrenoceptor alpha 1B)
- ADRA1D (adrenoceptor alpha 1D)
- ADRA2A (adrenoceptor alpha 2A)
- ADRA2B (adrenoceptor alpha 2B)
- ADRA2C (adrenoceptor alpha 2C)
- AGT (angiotensinogen)
- AGTR1 (angiotensin II receptor type 1)
- ATP2B1 (ATPase plasma membrane Ca2+ transporting 1)
- AVP (arginine vasopressin)
- AVPR1A (arginine vasopressin receptor 1A)
- AVPR1B (arginine vasopressin receptor 1B)
- AVPR2 (arginine vasopressin receptor 2)
- BDKRB2 (bradykinin receptor B2)
- BMPR2 (bone morphogenetic protein receptor type 2)
- CALHM5 (calcium homeostasis modulator family member 5)
- CASR (calcium sensing receptor)
- CAV1 (caveolin 1)
- CD38 (CD38 molecule)
- CRP (C-reactive protein)
- DOCK4 (dedicator of cytokinesis 4)
- DOCK5 (dedicator of cytokinesis 5)
- ECE1 (endothelin converting enzyme 1)
- EDN1 (endothelin 1)
- EDN2 (endothelin 2)
- EDN3 (endothelin 3)
- EDNRA (endothelin receptor type A)
- EDNRB (endothelin receptor type B)
- F2R (coagulation factor II thrombin receptor)
- FAAH (fatty acid amide hydrolase)
- FGA (fibrinogen alpha chain)
- FGB (fibrinogen beta chain)
- FGG (fibrinogen gamma chain)
- GJA5 (gap junction protein alpha 5)
- HRH1 (histamine receptor H1)
- HRH2 (histamine receptor H2)
- HTR1A (5-hydroxytryptamine receptor 1A)
- HTR1B (5-hydroxytryptamine receptor 1B)
- HTR1D (5-hydroxytryptamine receptor 1D)
- HTR2A (5-hydroxytryptamine receptor 2A)
- HTR2B (5-hydroxytryptamine receptor 2B)
- HTR7 (5-hydroxytryptamine receptor 7)
- ITGA4 (integrin subunit alpha 4)
- ITGA9 (integrin subunit alpha 9)
- ITGB1 (integrin subunit beta 1)
- KCNMB2 (potassium calcium-activated channel subfamily M regulatory beta subunit 2)
- KCNMB4 (potassium calcium-activated channel subfamily M regulatory beta subunit 4)
- KEL (Kell metallo-endopeptidase (Kell blood group))
- LEP (leptin)
- MAP2K1 (mitogen-activated protein kinase kinase 1)
- MIR21 (microRNA 21)
- MMP2 (matrix metallopeptidase 2)
- MTNR1B (melatonin receptor 1B)
- MYL9 (myosin light chain 9)
- MYLK (myosin light chain kinase)
- OXGR1 (oxoglutarate receptor 1)
- OXTR (oxytocin receptor)
- PER2 (period circadian regulator 2)
- PIK3C2A (phosphatidylinositol-4-phosphate 3-kinase catalytic subunit type 2 alpha)
- RAP1GDS1 (Rap1 GTPase-GDP dissociation stimulator 1)
- SLC6A4 (solute carrier family 6 member 4)
- SLC8A1 (solute carrier family 8 member A1)
- SMTNL1 (smoothelin like 1)
- STUB1 (STIP1 homology and U-box containing protein 1)
- SVEP1 (sushi, von Willebrand factor type A, EGF and pentraxin domain containing 1)
- TACR1 (tachykinin receptor 1)
- TBXA2R (thromboxane A2 receptor)
- TBXAS1 (thromboxane A synthase 1)
- TRPM4 (transient receptor potential cation channel subfamily M member 4)
- ZDHHC21 (zDHHC palmitoyltransferase 21)
